# Zfp708 (zinc finger protein 708)

Organism: Mus musculus
Source: TFLink, small- and large-scale evidence

Targets (315):
4933415A04Rik, Acox3, Acsl6, Actl6b, Actn2, Adam19, Adcyap1, Adgrb3, Adipor1, Aebp1, Aifm3, Aire, Akain1, Akap13, Aloxe3, Alyref2, Amer3, Ankhd1, Ankrd24, Ap2b1, Apcdd1, Apela, Asic3, Asphd1, Atp6v1b2,
AU040320, Barhl1, Bcan, Bdnf, Bicdl1, Bsx, Ca10, Ca3, Cacng2, Cacng3, Cadps, Calb1, Cartpt, Caskin2, Ccdc184, Ccdc92b, Cdk5r1, Celf3, Celf6, Celsr3, Cep250, Chka, Chpf, Chrnb2, Cimap2,
Ckmt1, Cnga3, Cnrip1, Cntnap2, Cntnap5a, Cntnap5b, Cntnap5c, Coxfa4l3, Cplx3, Cpne4, Cpne9, Cpxm2, Ctbp1, Ctdsp2, Ctnnbl1, Ctxn2, Cul5, Cyb5r4, Cyb5rl, Cyp51, Disp2, Dlg4, Dlgap1, Dnajc11, Dnajc6,
Dnajc9, Dner, Drd2, Dux, Dynll2, Eapp, Elovl2, Fads1, Fam135a, Fam163b, Fbll1, Fcgrt, Fis1, Fkbp5, Fkbp7, Fstl5, Fzd1, Fzd2, Gad2, Gbx2, Gcnt2, Gfm1, Ghsr, Glra1, Glra2,
Gls, Gm10715, Gm10717, Gm10718, Gm10719, Gm10720, Gm10722, Gm11168, Gm20715, Gm21738, Gm3453, Gm9918, Golga3, Gpr158, Gpr19, Gprin1, Gps2, Gria2, Grid2ip, Grin1, Grin2a, Grm1, Grm2, Gsx1, Gtf3c6,
Guf1, H2-T23, H6pd, Hes1, Hes2, Hhatl, Hmg20b, Hmgn2, Hpca, Hrh3, Hs3st2, Htr1a, Htr5a, Ifnz, Ifrd1, Inpp5f, Ipmk, Katna1, Katnb1, Kcnb1, Kcnc1, Kcnh6, Kcnj2, Kcnk12, Kcnk18,
Kcnk3, Kcns2, Kcnt1, Kctd10, Kmt5b, Krt86, Lamc3, Laptm5, Lbh, Lbx1, Lhfpl5, Lhx3, Lima1, Lin28a, Lrp11, Lrp3, Lrrc18, Lrrc24, Mapk11, Mapk8ip1, Mapk8ip2, Marchf4, Maskbp3, Mblac2, Med29,
Meis3, Mid1, Mnat1, Mterf2, Mtnd1, Mtnd2, Mtnd5, Myo18a, Nacad, Ncdn, Nefm, Nell2, Neurod4, Nme4, Noa1, Npas1, Npdc1, Nppb, Nptxr, Nrxn1, Nrxn2, Nucb1, Nxph1, Odad1, Ogdhl,
Olfm3, Omg, Oprm1, Osbp2, Pabpc1, Paf1, Pax5, Pclo, Pcsk1, Pdcl, Pde4d, Pex5l, Pgbd5, Pias3, Pik3r3, Pip5k1c, Plcd4, Pnisr, Pnkd, Polr2b, Polr3g, Prlhr, Prmt5, Prune2, Psd,
Psmd1, Ptk2b, Ptprn2, Pvr, Rab1a, Rab39a, Rab3c, Ramp2, Rasa4, Rell2, Rph3a, Rpl23a, Rragb, Rundc3a, Scamp5, Scap, Scg2, Scg3, Scg5, Scn2a, Scn3b, Sco2, Scrt1, Selenoi, Sez6,
Sez6l2, Sfi1, Sh2d3c, Shank1, Six6, Slc16a3, Slc17a6, Slc26a5, Slc39a3, Slc5a11, Slc8a2, Smim5, Snrk, Sntg1, Spata31e2, Sppl3, Sptbn4, Srrm3, Ssbp3, St8sia3, Stxbp5l, Svop, Syndig1l, Synj1, Syp,
Syt14, Tbc1d14, Tbkbp1, Tbp, Tex14, Thpo, Tmc4, Tmem179, Tmem191, Tmem198, Tmprss13, Tnrc18, Tph2, Tppp, Trpc7, Tsen54, Tspan1, Tsr3, Ttc9b, Tti2, Ube3b, Ucn, Unc13a, Unc79, Unc80,
Usp13, Veph1, Vgf, Vip, Vps54, Vwc2l, Yif1a, Ythdf3, Zcchc14, Zfp36, Zfp579, Zfp641, Zfp661, Zfp672, Zfp90
